UDP-glucose 6-dehydrogenase activity
Caenorhabditis elegans, Gene Ontology annotations

Catalysis of the reaction: H2O + 2 NAD+ + UDP-alpha-D-glucose = 3 H+ + 2 NADH + UDP-alpha-D-glucuronate.

Identifier: GO:0003979
Parent terms: is a oxidoreductase activity, acting on the CH-OH group of donors, NAD or NADP as acceptor
Aspect: molecular function
Evidence codes: IDA direct assay; IEA electronic annotation

Genes annotated directly (1):
- sqv-4 (UDP-glucose 6-dehydrogenase): enables, IDA PMID:12391315; IEA
